AKT1 (AKT serine/threonine kinase 1) (part 2 of 2)
Homo sapiens, KEA3, STRING library

Content: functional partners from STRING

Associated proteins, continued:
RAB11A, ATP2B4, EHMT1, IQGAP1, PAX8, TLR5, PTPRA, DDR2, ELF3, FBLIM1, CPT1A, TRAF3, SLC26A3, TRAF2, TBXA2R, SMARCA2, PTH1R, GCG, TGFBR1, NRXN3, CHD7, E2F5, CXCR4, PLEKHO1, PDGFB,
POU2F3, IL10RB, POMGNT1, MTRNR2L6, ROS1, PAIP1, SUN1, PRPF40B, SUCLG2, DLX5, LRFN4, NOTCH1, ERCC8, AKR1B1, GREM1, PPARG, RORC, CYTIP, FZD9, CIB1, NTRK2, GJA3, TMEM127, ANGPTL3, ATP2B1,
GPSM2, GRIN2B, CDC34, HRK, DUSP10, PPP2R2C, ATP2A3, TSPAN33, ATAD2B, CAPN3, LYZ, SPARC, LYN, PRKAB2, SPINT2, MICAL1, STAT5B, LLGL2, EFNA5, MGLL, NEDD9, BBOX1, CAVIN2, EPO, SMTN,
IL4, LGR6, ANXA10, HPGD, KISS1R, SGK2, RPLP2, RBM20, MYB, TEC, PYCARD, CPT2, COPS5, CAMK2A, P2RY2, VIPR2, DOCK10, HGF, MRAP, STIM1, PLAGL1, EGR4, ANG, UHMK1, LHCGR,
FFAR4, PPARA, EDN1, SYNJ2BP, FBXO4, PAX4, SNCAIP, PTPN6, CD81, TRRAP, HTATIP2, GRB2, CYP19A1, SSB, RPL22, DYRK2, HSPA1A, JUND, NME4, SLC18A2, SEMA3G, MYOD1, FERMT2, SETD1A, FOXO6,
LMO2, FUBP1, TNFSF13B, GFPT1, ICE2, MTNR1B, CCR9, PIM1, COX7A1, GGCT, SACM1L, BRAF, UBE2R2, ANGPTL5, GLIS2, WDR20, CYP2A13, PDPN, CDX2, AIMP2, TLE1, SYTL1, E2F4, NR5A2, TRAK2,
AR, RAB31, EHD1, GAS2L1, INPP1, TPI1, PTMA, INHBA, MBTPS2, CFB, ACSL1, PTPRD, DSC3, TBX2, MED15, PPP5D1P, APH1A, ERCC2, VAPA, GRIA1, C1QB, RHOV, COL6A3, FNDC3B, ANGPT2,
IL6ST, SOX30, ALDH7A1, KCNN4, PRUNE2, CRLF2, GIPC1, TRIB2, EIF1, TNS2, GPX1, CCDC170, HCLS1, MAPK13, AKT3, SBF1, SEMA6A, CTNNA1, CCNT1, WNT3A, ELMO3, MYH4, PNMA2, SIRT1, CCR10,
PDYN, AANAT, HOXC5, HTT, TYMS, CES2, NCOA4, TFG, CARHSP1, LARP6, RAB14, ATIC, CALM1, TPM3, HBZ, E2F2, F8, FOXJ2, FRZB, H4C8, BPGM, ARID3A, NOX1, KLK11, NLGN4X,
MYL7, CBX8, GNGT2, KCNH2, GADD45A, GBA1, POLE, ARHGDIG, DUOX2, ARID1B, CD27, CHRNA5, ASB7, ARHGEF12, ITGAM, CDK14, CHRNA7, EPAS1, EPCAM, HNRNPM, CD244, PRSS3, PHGDH, PRKAR2A, PIGF,
GPSM1, ADIPOR2, NLGN2, EN1, GRAP, ZNF77, DUSP2, ANLN, CNTF, ITPR2, TCAP, ELOB, TMC6, PAF1, FAU, SLC1A3, IL38, MAGEA3, EP300, SCNN1G, RND1, IGF1, PPP3CB, KIF4A, SELL,
BRSK2, NCAM1, SET, CFH, MAP3K5, G6PC2, SEMA4A, ANKRD30A, RALBP1, CDK18, ANPEP, FBP1, CCNE1, TRIM63, LIMD1, AGRP, CACNA1D, ICAM3, H2BC3, PTER, PACSIN1, UCP3, RAB39A, ATP5F1A, GABRG2,
PIP4K2A, ULK3, KLRK1, SNX9, DOHH, LEFTY1, MED16, KIR3DL1, NAT9, APLNR, NUP98, PGGT1B, DAG1, CADM1, RPA1, RRAGA, IL27RA, HTR1B, CECR2, ATG101, COL11A2, PPIB, RGS8, CAV3, THRA,
KMT2C, HLA-A, CDC7, ELF2, ARG1, BMP1, RIGI, SP4, BMP3, ANKAR, GRIN2C, PGK1, PCLAF, TIMP4, LATS1, SGCG, CD46, LNPEP, NCR2, SEZ6L2, EGFLAM, EPGN, MED13, CENPI, ZHX2,
SYT1, PIN1, SLC9C1, GFER, ECSCR, EGFR, SRCIN1, GH1, FOXA1, PKP3, OPHN1, TXNDC9, CHRFAM7A, TACSTD2, LRP1B, ATG13, U2AF2, PCBP1, CEBPD, MEF2B, PEBP4, GLCE, EIF4A1, FXR2, KIF19,
ATF2, LPAR1, FLI1, OXTR, STK40, ATG2B, CD72, ZNF569, P2RX7, EDA, PKNOX1, DCX, CANX, ANXA4, AKAP12, HOXA7, SNX1, NAA10, CDA, PTOV1, LRGUK, TIPRL, CAP2, GREB1, NEFH,
NR5A1, MT-CYB, NPHS2, FDXR, HELZ, PSD, SATB1, TRIM33, GPX4, KIF1B, NFAT5, ME1, DPH1, NPPB, DSG4, CRHR2, REG4, PTN, COL2A1, ANKDD1A, LIAS, TNFRSF9, COL7A1, TBCA, OPTN,
GET3, VEGFD, PDK3, CYTH1, STMN2, GNA15, RAB6A, GABBR1, TLR10, SEMA3C, CENPE, SRSF2, ASIC1, HLA-DRB1, RHBDL3, COL5A3, C1QBP, RALB, GCKR, NPSR1, FOSL2, CCL24, PIAS1, GLRX, CTCFL,
RASL11B, GNG12, SLC25A40, GIT1, IL2RB, ITGB5, NR1I3, BRD7, MAP3K12, AGGF1, PRORP, MMP12, PPA2, PRLR, ABL2, EFNA4, EIF2B3, SCYL1, NR1H4, ATP11C, ID1, APCS, DNAJB2, SEC61A1, ALDH1A1,
NFYB, PLPP7, TP53AIP1, EFNA1, EIF2A, EXOC7, GAPVD1, NPAS3, ACTR2, RNF7, CCR7, TNC, GRIN3A, POTEE, C1QTNF3, PPM1B, KLF13, RGS16, CKS1B, FABP4, GRK2, SPEN, SEC23A, IL3, GDF11,
PACS2, YARS1, UGT1A1, IFNAR2, CD2, CUX1, ALPI, LCN2, TPH2, PDZD2, HOPX, HK2, BGN, DAPP1, PARK7, RAX2, PFKM, AFF1, BRD2, CRTC3, TMSB4X, STRN, DRD5, SLC8A1, CDH1,
TBX1, PLCB1, ARL4A, RAB5B, WIPF2, COPS6, CREB3L4, LONP1, EN2, DLX3, GSTA5, TMOD4, GRM7, SF3B2, DOT1L, H2AC20, TOB1, PRDM14, SH3BP1, GUK1, PIDD1, DLG4, CKAP2, RGS1, CDC20,
MYL11, RAB40AL, H4C6, CD69, SKP1, MTSS1, ENTPD3, CLDN7, JPH3, MAP2K1, TNFRSF11A, HAMP, CITED2, RXFP1, SLC6A3, OPA1, FKBP7, TIAM2, PLPP3, SP9, ACIN1, MED12, CRTC1, MTOR, GAK,
INSIG1, TFAP2A, ADCYAP1, TMEM131, RAC2, TSPAN9, GPER1, SFN, FBXW8, AURKA, GSTO1, MKKS, UPF1, NUMBL, CCL7, SLC9A5, GNB1, SLC1A7, EDARADD, ELAVL3, GSS, RHOBTB3, DICER1, GMPS, OGDH,
NOMO1, ADAMTS2, HSH2D, FAM168A, PIP5K1A, DOCK1, WASF3, ADRA1B, IP6K1, CTSC, UBE2Z, SEC24B, MEF2C, SMARCD1, MAPKAPK2, MGST1, CAPN12, CLTB, TOMM20, IGFBP2, CPQ, MARK2, HES4, SST, CYTH3,
ADRA1A, SLC2A4, SOX10, MEAF6, CTDSP1, EIF2AK2, FADD, CDH4, TFE3, CCM2, PPBP, WIPF3, SLC11A2, TP53, NOMO2, CNTN1, GPR83, DROSHA, OXCT1, GPR55, ARSH, ARHGEF28, WDTC1, SLC39A6, IL6,
MTA2, RB1CC1, FEN1, RABEPK, ATP5F1B, DNM2, KLF2, CCR5, COX5A, CPSF4, USP4, RGS18, TSPO, LMTK2, CTH, WNK3, HMOX1, ZNF777, H2AC18, CD200, DSC1, CSF1R, ACE2, CPNE1, TSC22D1,
FAS, LGALS7B, CD300C, PLEKHG5, FGF11, MVP, DSC2, FBXL19, GDA, RAD52, CDK7, LTF, POU3F2, IKBKE, MGAT5B, NRG3, RAB12, IL32, ARRB2, SDC4, FZD4, RIBC2, PPFIA1, DOK7, CSF3R,
BNIP3, MYO10, UNC119, EGLN2, PALB2, PTK2, PHKA2, SLC12A5, YWHAB, KLHDC2, CTBP1, NRDC, H4C13, HDAC8, PTCRA, DUSP8, ADAM12, DGKZ, BAZ2B, SLC29A2, UCP2, SLC20A2, ROM1, ZNRF3, NRGN,
PDCD6IP, RNASE1, RBBP7, MAP3K3, MSLN, CDKL2, BCL6B, CAPN2, MUTYH, CACNA1G, EPHA7, CDIPT, IL7, CNR2, NCS1, HMGCR, GJB1, SLC40A1, BEX1, ACKR2, FBXO3, P2RX4, LAMB1, ASB15, TEF,
EGR2, DNM3, FOXJ1, ARHGEF11, IVL, PPP2CA, COL4A4, FCGR2A, C1R, CAPN13, SMC3, UBE2E1, ABI1, ITSN1, LTBR, NHLRC1, NRG1, MSH2, NTN4, INPP5J, GNG4, CORIN, GRK3, PYGL, DUSP6,
RPS9, CDKN2C, PREX1, MAP4K1, SNTA1, CREG1, SLC20A1, RDX, STK25, SMOX, EMSY, BRDT, TSPAN3, IL10, SLC45A3, CENPH, ROR1, ITSN2, RAG1, ABCA7, CSK, HOXB4, IL4R, GZMA, NKD1,
ITPA, OPN1LW, ZC3H12A, BRAT1, PHF6, TRIM13, CYP24A1, SS18, UBASH3B, TRAP1, WWP2, CCL1, CDK16, CD7, POPDC1, ADGB, PLS3, BRF2, TBC1D25, ENPP1, LAMA1, GP5, GRM2, SSX2, RALGDS,
PLP2, CHEK1, PAX6, CCL5, KLF1, VPREB1, TFAM, KLRC1, PAIP2, NOS3, TIMP2, TNFAIP2, ST6GALNAC5, NPR1, GRK4, AREG, EPHA10, DTX1, SRSF9, ANK2, TBR1, ARMC2, PIK3R2, FOXC2, PDCD1LG2,
E2F3, DAPK1, FH, MMP15, IRF4, SLC26A5, MPRIP, NGEF, PIEZO1, ANGPT1, TP53BP2, KIF6, RRAS, ONECUT1, MYO7A, MT-ND1, RABGEF1, ARL5B, HSPA5, PIKFYVE, RERG, SCN4A, UGT1A8, KPNA2, RIPK3,
MREG, A2M, ADGRG1, SIX1, RTN4R, DST, ADCY2, PRDX1, KRT15, AHNAK, IL6R, ATP7B, TAB1, BAG3, NT5C, CRIP1, COX5B, ATG9A, FTO, CXCR3, PDGFRB, GIP, AKT1S1, DAOA, STYXL1,
SYT7, ATG10, HSPD1, TOX3, AGAP2, ABCC3, IFI44, SPTLC3, RGS21, KIF13A, S100A1, LIF, PTPN11, TGM5, NTF3, MDH1, MLH3, LCAT, AGPAT2, ATG7, GSTA4, CIT, COX4I2, IL3RA, FKRP,
BATF, GADD45G, DCT, MSMB, MYL10, ADGRB3, CUL1, CDH8, WNT3, STAM, GSTM5, SH3PXD2B, ST3GAL6, MMP27, ESRRG, GATA1, C1S, HSFX2, ATG4D, NOD2, GNPAT, KHK, ITCH, LAIR1, SPOP,
MOG, AP2B1, EPOR, DLL1, MYH10, SIRT6, ANKRD2, FOXQ1, STK38, SLC34A2, GAA, CHST14, ZBTB33, DHX9, MSR1, DSG1, STUB1, FABP1, CALU, DIRAS2, AGER, ZAP70, SIK1, ANK3, FOLH1,
NCOA2, MBOAT2, AVPR2, ITPKB, H3C6, FAM107B, ZNF501, ST8SIA2, PTGER1, S100A10, UBR5, ARSA, RAB22A, COL6A1, KCTD1, GNB5, SH2B3, DCTD, CDK15, UCP1, OIP5, CAVIN1, MTNR1A, SF1, TSC22D3,
UBA2, RNPEP, LRP6, ZFP36L1, STMN4, KANK2, F11R, DUT, EBF1, IGBP1, SAP18, DVL1, PHKG1, TNFRSF13B, UBE2V1, APC2, TNS4, PER3, ALG1L2, AKAP1, NOS1, HPS6, FOXC1, VRK2, RNH1,
DVL2, TBXT, GNA12, NFKBIB, KDM3A, TYK2, SIN3B, PTCH2, NAPEPLD, KANK3, KLF3, NDE1, PEBP1, MYOZ2, ZNF703, PDLIM5, DOK2, PPM1L, PLAAT4, MYBBP1A, TREM1, DOCK11, APOL1, ACTN3, ADK,
IL20RA, NAV3, ITGA6, GNA13, WDR18, OPRM1, H3C10, ACTN2, LRP5, SLC2A5, HOXB7, HBEGF, CTCF, DIS3L2, TPO, SOX1, NMT1, FRMPD2, GCLM, PSME3, ITPR3, PPA1, VASN, MYL2, SEC24C,
SESN3, VEGFB, FIG4, SAMSN1, BUB1B-PAK6, PSPN, RORA, HAND2, LPA, RASGRF2, ASNS, KRT20, PPP3R2, DBNL, C2CD5, SH3GLB1, MKI67, KCNJ5, RPS15A, MLKL, COG2, TRIP10, TCF4, FXN, SKP2,
ARFGEF1, FBXO40, CENPF, CD52, ANGPTL1, FGF13, FOXN2, PIWIL1, CHRNB1, ETNK2, MICA, NECTIN1, GLRB, GLRA2, H4C1, SREBF1, RIOK3, FOXA3, RGS9, TXNRD2, DACH1, RAP1B, RTCB, CAPN1, BNIP2,
TLN2, HCK, SOX6, MCM6, IL36RN, PRDM10, IDO1, ZNF148, KRT18, RNF2, GLS, BSG, NLGN3, CYFIP1, RGS13, TGFBR2, LEP, KLF7, NLRP3, STAM2, KNG1, CLIC1, ERLEC1, IRAK1, HRC,
TFPI, OAT, ARF6, PTBP1, SOCS4, CCN6, RAC1, H3C8, DLG1, DLK1, MCM5, SND1, FANCD2, IFIT3, SLC27A1, JARID2, EDN2, PHLPP2, EGF, SLC9A2, HOXD10, PIK3AP1, PABPC1, FOXO1, SOX18,
NRXN1, H3C7, E2F1, VAMP2, TAF1, ADCY6, ACADM, CA10, ABCC2, ENO3, LNX1, IL22RA1, HRH2, PSAT1, TRIM24, CYP46A1, AKAP13, INPP5K, FOXR1, KDM5A, PGK2, USP14, APOE, ITGA2B, KRT71,
CERS5, DYNLL1, UCN2, CHD1L, EPHA1, SLC2A3, GHRHR, SORBS1, VAMP7, CXCL1, EFNB2, DSG3, KITLG, DEK, ROR2, MARCHF8, ATP6V0A2, CDK9, SUV39H1, UBE3A, MYH7, ANKRD52, PVALB, CLPS, PPP2R2D,
AGRN, SLC36A3, IL18BP, FAT4, SMPD3, COMP, VEGFC, HDAC9, PPARGC1B, TCP1, TERF2IP, SERPINB3, REM1, MCTS1, HLA-DQA1, TET1, SLN, HOXD1, UBTF, FLNC, FGFR1OP2, IFNA14, ICOS, CTLA4, NCKAP1,
IDE, LRPAP1, BIRC2, TRAM2, PLXNA4, SYVN1, AXIN1, ACTR3, TLX3, DND1, CCDC88C, AGFG1, BASP1, SULT1E1, TLR1, CD1E, NUMB, CABP1, PPP1R9A, IL17RB, TAX1BP1, COL10A1, LAMTOR3, MUC1, GHRH,
FKBP4, H3C12, CYB5A, KLC1, PLCG2, SLC4A4, CDK5, GATA3, PPP5C, ENO2, ABI3, EXT2, FST, CLK3, ZBTB7B, DDT, STX4, MYCBP2, LGMN, FANCA, RPL10L, PLXNB2, SMARCA4, EYA1, MAP1B,
FHL1, CXCR2, ALB, INPP5B, ADORA2B, TSSK4, MPL, ITGA4, GABARAPL2, HOXB8, IMPDH2, SLC1A1, POLDIP2, NEDD8, GRIK4, NUAK1, EGFL6, PLEK, ONECUT2, RBM10, BCL9L, GRAPL, PODN, IL5, TMEM135,
CASP10, NDRG3, BRD3, GDF1, MC5R, ATXN2, IGHV3-43D, GNS, LORICRIN, SLC7A1, SARDH, FKBP14, HNF4A, CLIP3, KCTD20, CREM, CRMP1, CA9, PCSK1, YY1, KIF24, TPM1, PIK3R3, ITGB7, ASF1A,
NFATC3, TFDP1, MTA3, IFNA13, LAMP2, IL2, RGS4, SORD, FOXO3, TRIM72, AMACR, CASP7, SPINK5, MMP16, NFATC1, API5, DAPK3, SH2B2, KPNA3, RABL2B, PKD2, YWHAE, PRKAR1A, SELENOP, CHIA,
CHP1, PCGF2, GTF2B, FBXL14, TRIM28, LCP2, IL1RAP, MEF2A, MYH2, PLCH1, RPS6KA3, CSNK1A1L, HIVEP3, NT5E, HDAC5, FLNA, KCND2, ARR3, TRADD, MT-CO2, SNCB, GLO1, PEAK1, CD24, TNFRSF4,
CRABP2, DIXDC1, FAM3C, UBE2U, GPS2, RNF126, SERPINE1, AQP9, DGCR8, FOXF1, TOP3A, SGO1, CRY2, DOCK2, SHH, TERT, MXI1, ACAP3, PDLIM2, PLEKHG2, WNT7B, CNOT3, FBLN1, ASAP1, RPS6KA4,
DNAJC7, ARL17A, CLEC11A, TRPC4, SUMF2, BMAL1, CXCL13, OXT, PKP2, CBX4, SRC, MYH7B, NHERF4, XK, EIF4E3, ARHGAP5, KRAS, EPM2A, KRT1, CA14, ANKRD60, ASZ1, NCOA3, ERBB2, SRSF3,
WFDC1, CSPG4, HLA-G, NOG, KMT2E, PLSCR3, HYAL4, KMT2D, ARL16, ADGRL3, DLG5, GFRA1, WIPI2, ADAMTS9, KANK4, PLCL1, SEC13, TSG101, TGFB1I1, FRAT2, H4C11, CCAR2, LGALS7, ANKLE1, NPY,
MAML1, KIF5C, TIE1, PTCHD3, FUS, LIMK1, RAD23B, IL21R, DGAT1, PPM1G, YWHAQ, CPLANE2, BOK, SEC23B, OSBPL8, PTGIR, TP73, CAPN8, CD33, LRRC32, CD59, BMI1, CNR1, DNAJC27, COL4A2,
CD74, TCF7, ADO, PKN1, MKRN1, GOLGA5, STK17B, NOS2, ST6GAL1, PSMD10, MT-ND2, RHOC, DOCK3, ZKSCAN3, ADH5, GRM3, DOCK6, TEN1-CDK3, INPP5D, CSNK2A1, ANKRD17, ATG3, PGAM4, OMG, PPP3CA,
ARMS2, UROD, TTR, RPSA, STAC3, SNX12, FKBP9, WNT2B, RHBDF1, TOX, EPHB2, ACVR2B, UBR2, MTRNR2L4, STOM, SULT2B1, PLAG1, ELAVL1, AXIN2, HSD11B2, AK2, E2F6, FNDC3A, ATP1A1, MAP3K6,
CPB1, SGMS1, GNAQ, TRIB1, LNX2, RBFOX3, EIF6, KLF8, ACKR5, ARHGEF7, S100A8, BLM, GJC1, CUL2, TUBB, HSPA9, NFIA, GLUL, MIEN1, GPBAR1, MICALL2, CX3CL1, RETN, FABP7, SACK1B,
EMD, ABCC5, TYRO3, SNAP29, CAPN7, PNMA8B, SLC2A7, FBXO42, BCL10, CBFB, LEF1, GRM5, HPX, CGN, TSPAN4, PNISR, STYX, CLEC2B, STAB1, TGFBR3, CISD2, GOT2, ST3GAL5, ZNF224, CST8,
HRAS, PA2G4, BOP1, CAP1, GMDS, OLIG2, DSG2, PIK3R4, FBLN5, PINK1, RXRB, CDX1, SRPK2, RAD51, RNF115, HMX1, GNAO1, CCNA2, PHF1, ELOC, ALDH1A2, EIF4G2, TPR, IFNA1, CRLF1,
VSIR, SYNGAP1, SERTAD4, WDR64, SERPINB1, RNF6, DDX6, HOXA2, TMPRSS2, FRS3, CHFR, DCN, EMX2, LCP1, NKX2-2, WASF2, HPCA, TSC1, IL24, SKI, ANKRD26, H2AX, MAP3K14, PAPLN, CYP27A1,
PEG3, FGD4, PRDX6, HNF1B, CNTN2, LAMP1, DAB2IP, MIER1, TEAD2, ADRA2A, WNK1, REG1A, HNRNPK, TGM1, TAF7, PLG, RHOQ, USP46, RAD51D, GNAS, CFP, ST14, NEUROG2, WASL, HP,
SHC3, RARG, FGF14, IFT57, MLXIPL, RUNX3, KLF9, SLC2A12, ABHD17A, PKM, CSNK1D, TRAF7, GSTA3, UNC5B, LTBP2, SLC2A4RG, PDHX, STXBP5, TFAP2B, SRI, PPM1A, CYCS, MBNL1, KIF3B, GPHN,
ENTPD1, RAB27A, EIF5A, KHSRP, LARS2, GABRB1, PALD1, CSHL1, CDK17, NOXO1, ARVCF, ALS2, SAA1, TKTL1, RASGEF1B, TUBB4B, BMP15, S1PR4, MIB1, HTR2B, SH3BP2, SYP, APEH, LAD1, TARDBP,
CSNK2A2, SLC30A10, LARS1, BIK, KRT4, RAD9A, PYGO2, S1PR2, KRT40, DOLPP1, CEP152, CP, ANKS6, SLIT3, PAPPA, SFPQ, FSTL3, HBB, SPRY1, ATG4B, APLP2, IL1A, CCR6, KLF12, ZBTB4,
UBE2A, CCN4, GPN2, HNRNPC, MIB2, TRAF1, LRIG1, TCHP, MAPK7, EPHA4, RBM3, CTSS, SRSF7, XRCC6, COMMD1, RAP2B, PPP1R9B, RAB1B, CHRDL1, CBX3, GYS2, PHOX2A, FOXK2, DOK4, SERPINF2,
WWP1, SLC7A11, CEBPB, BAX, PLD1, FOXJ3, NHERF2, DMD, LBR, H2BC17, STAB2, BANF1, EPC2, TXNL1, GABRA1, PITX1, CHMP3, H3C1, EDEM2, RRN3, RAG2, PHOX2B, DHODH, PIP4K2B, ST6GALNAC1,
LSS, PTP4A1, PROM2, EPHB4, CPAP, PSMB10, SLC2A8, HMMR, RSPO1, NEK3, MGP, DLG2, NR0B1, RPS6KA5, ILKAP, CAMK2G, DDX41, RAP2C, PARD6A, LDLRAD4, EFNB1, DIAPH3, ARHGEF16, ARL4C, PTPRT,
ADGRB2, ZMAT3, PSMA3, KLB, PNPLA2, PTS, TCF12, RACGAP1, OCLN, PER2, MTA1, RPL11, TACC3, CELF1, DEF6, CHGB, SH2B1, PHC3, TKT, SLC16A7, ACTG2, MAP3K8, CD1D, DAO, MMD,
ESR1, POU4F1, FLOT2, ZFHX3, TAGLN2, RAB39B, CHAT, COL3A1, MATN2, SCARB1, PFN1, RXRA, HTR2A, DOK5, MEST, SPTLC2, TP53INP1, LZTS1, PSME2, MMP1, ESPN, DPP9, SLC37A2, WEE1, GDF2,
ZNF865, RAB10, POTED, LRIT1, COL4A3, SDC1, STAT5A, RCC1, TECR, HLA-DQB1, HK1, KRT14, CD34, NHERF1, PDZD11, ENTPD5, ARHGAP9, SAXO6, STAT3, TNF, PHLPP1, ELMO1, MCM7, HEYL, BEX3,
RGL2, FPR1, RPL13A, ADORA3, INSR, GPR78, SLC30A3, NPR2, SYT2, PCNA, NR2E3, EBP, CRB1, GDNF, CBLB, XPA, MDK, LIFR, GAD2, CTPS1, MMP13, GFPT2, RGS2, ZYX, PXN,
CD86, GOLPH3, SLIT1, DAB2, CPT1C, GAB2, GUCY2C, PPP1R15B, RARS1, TRIM62, APOA4, SLC1A6, EFNA3, UBE2L3, RABGAP1, FANK1, IL17A, CHKA, MME, FBN2, CCL3L3, APC, CYP2B6, RASA4, RAB4A,
CXCL5, SEMA3F, AQP1, MERTK, KLLN, ABCG8, PAK1, ELAVL4, DPY30, UBE2L6, TNFRSF14, HTR2C, DNAJC6, IL33, KCNQ1, PNPLA3, IARS1, FES, PLEKHA5, FOXL1, CD83, RAB5C, TAS1R3, MTHFR, CXCR1,
STX7, LASP1, KIF16B, WNK4, MYOG, ETV1, KANK1, CGNL1, CBL, SPRN, RPS3, PREB, UBE2D1, MAP4K3, PAX2, CGAS, ATP6AP2, BRMS1L, PRDM16, SEMA4F, HSPA8, ROBO1, PDZK1, SLC9A3, FZD5,
DKK1, DDX5, EPHX2, CYP4Z1, RASA1, ASPH, PI4KB, KL, LZTS2, KLK10, ZNF423, PTPRJ, GOPC, DISC1, KCNIP4, MSX1, EXOC8, DDIT3, FZD7, RFXANK, HADHA, SPR, SMAD9, CADPS2, PORCN,
TRHDE, ADCY4, ISL1, PGF, TRPC6, CLINT1, ITGAX, DIRAS1, IGFBP1, EHF, RHAG, AFG3L2, LRSAM1, SULF1, RASGRF1, FLOT1, PTGDR, ABI2, H3C4, ULK2, DKK3, DDR1, AGO2, LAMA3, VAMP8,
CTNNA2, SRA1, MT1E, CUL7, MARCKS, ALPL, BAG1, SERPINA1, ADA, ICAM2, EHBP1, BCAT1, ARHGEF18, UBE2G1, EIF2B5, GLRX2, FAM174C, MAP2K4, AKAP17A, GTPBP4, PRKCQ, COL4A5, SERPINB9, CETN2, JUN,
SHOC2, RAMP3, VDAC3, ATXN3, AMFR, CAND1, NDUFA6, DYRK1A, PPIF, TBK1, H3-5, CHRNA4, GAB1, MMP10, ALDH3A2, BCL11A, CCL17, KLF17, IAPP, LRRC7, TPM2, KIAA1549, TNFRSF25, PKMYT1, FRS2,
EHMT2, TLR3, STMN1, RTKN, H4C3, SHANK1, THBS3, UGP2, EOMES, BARD1, PELI2, TRPV1, CCL3, GAD1, SEMA4D, KIF20B, MRPS7, CDCP1, EFS, KCNK10, RDH5, TRPS1, FGF9, GRK5, MAP3K1,
DLG3, RPS15, GGTLC3, DENND1B, TNS3, GYS1, ABCA13, FGFR3, NFKBIE, CCL27, HOOK1, CDC14A, CCNI, DLD, MAP4K2, HRH3, GPRC6A, ITGA2, ARHGDIA, SPRY2, ZFP36, AHSG, CMA1, MRC2, TM4SF5,
SLC6A2, RPTOR, OS9, NCKAP1L, ITGAL, SRRM2, QPCT, ERCC6, CCL2, SLC25A16, PTPRE, MTSS2, ACOX1, FNIP1, PSMB4, CRYAB, CERS3, KIFC2, PLCG1, PHEX, TXK, KPNA4, TXN2, NEXN, MUC5B,
POLM, UBE2D3, NPR3, SNAI2, HMOX2, SEMA6C, KLRB1, EDC3, ERCC5, OXA1L, MAPK8IP1, DPP4, TIMELESS, NR1D1, SPN, BBC3, NUAK2, MT1X, PPM1E, PGM1, PLCB2, ATF5, CLSPN, HES1, FCGR1BP,
CRADD, HMGA1, NUCLEOLIN, MAP2K5, WHRN, DLX2, MMP14, CREB3L2, AP5B1, TPCN1, CTTN, CTSZ, JAZF1, ARL15, CLDN5, UBE2K, EEF2, CCRL2, CCNB2, MOSPD3, PLIN3, DCLK1, GIGYF1, PRSS1, COIL,
PPTC7, NLK, IL17F, ARID4B, ZMYM3, SLC6A4, SPTAN1, RAB3A, AFDN, TNFSF14, GAPDH, MAP2K3, FHL2, DUSP22, CD28, DYRK1B, NSD1, RASL10A, TRPC5, FGF6, PDE4B, CA7, ZNF512B, SLC1A2, LPIN1,
SYK, PCDH1, KCND3, PYGB, ENPP2, FCGR1A, EYA4, INPPL1, ARHGAP4, GNL1, HRH1, CREBBP, ACTL6A, EPS8, SLK, TWIST2, PIAS3, ARHGEF2, SAFB, RPL36, TIMM8A, SLC4A8, RNASE3, ASCL2, HOMER3,
UNG, AMER1, LAMA5, ZNF384, KLF11, GPT, MYO5B, KLHL2, SORBS3, ULK1, CALM2, USP9X, ALDH3B2, MTHFD2, C4A, IKBKB, KALRN, PTMS, GMNN, FXR1, AMIGO1, PER1, TNFRSF10A, NEUROD1, FGF5,
DAP, SERPINB8, SPRY4, PPP1R12A, ABCA3, ARHGEF1, SHANK2, PLK2, KRT7, HCAR1, ABCB1, DHCR24, TXNRD1, DGKQ, PITPNM1, GSR, ANKRD61, DUSP4, CXCL9, BDP1, SNAPIN, SH3GL2, SLC2A1, TNNI3, SYNPO2,
PPP3R1, CLK1, PGM2, PCSK6, ABR, PCK2, TJP1, LARP1, RGCC, AIRE, TUBB2A, SHMT2, CASP2, PIGA, NSD3, FKBP15, SAMD5, FAM3A, FUT4, SEC14L2, NFE2L1, MAPKAPK5, CACNB1, PSKH1, CDS1,
VMP1, ARHGEF9, MDH2, SOD2, DSP, CABLES1, CA2, MAP3K9, FBXW7, MLLT1, WNT8B, WWOX, NIM1K, DCC, ISG15, CTTNBP2, OSMR, XYLT2, SFTPC, CYTH2, PCLO, CDKN2D, RUVBL2, USH1C, PGR,
TBL1XR1, COL5A1, CD82, RASGRP3, PLIN2, PDE4D, UBA7, PLCD3, LXN, CEACAM1, RHO, C3, CEACAM6, SDHB, OGT, SMG1, FPR3, FMOD, RBFOX1, SEMA3D, FGF22, PFKP, MST1, ATF4, CSN2,
CTBP2, ATRX, ARV1, ASH2L, GUCA2A, BAG4, RPL30, CCND2, DENR, STK32B, PTGER3, POU5F1, HSP90AB1, ADAM15, EFTUD2, ARTN, ZBTB22, CALB1, CRIP2, DNM1L, LIPC, MCAT, ARF4, WNT7A, M6PR,
GRIN2D, ADRB3, LIMA1, MAGED1, DEXI, DECR1, SMAD4, MYSM1, BLOC1S6, RALA, SLC37A1, PARPBP, YES1, NEK7, CALCA, CBX1, ARHGAP26, RGS10, ARL8A, DHH, RAD17, RBP4, AATF, CLIC4, REG3A,
UBE3B, LRRK1, DPP7, NTRK1, RAP1A, HHAT, SYAP1, HIPK3, BUB1B, THPO, ZDHHC8, CENPC, DDIT4, RASL12, CYB5D2, MAPK8IP2, HPSE, BMPR1A, DEPTOR, NOP9, ABCB11, BCAS1, RCHY1, SALL4, PI4KA,
NEUROG3, CLEC4M, ARNT, UBQLN4, ST3GAL4, H2AC6, SCD, FOXR2, ABCB5, MAP3K13, ACSL4, MAPK15, FGF19, KLF10, VSNL1, NR4A2, PPP1R12B, NPC1, GNAI1, MAP1A, FBXL2, VCP, CD55, SPNS2, ATF6,
GATA2, MTTP, CACUL1, TSLIG2, NKRF, CYSLTR1, PBX1, KIF21A, IRAK3, MORF4L1, POTEF, S1PR5, CHSY1, EIF4EBP3, H3-3A, TNFRSF1A, MYO1C, EED, WIF1, MEIS1, CAMP, G3BP2, TCF7L2, ING4, GNG7,
IRF8, EYA3, CCN2, HNF1A, TTBK2, MYL1, CLIC3, EIF3B, KIF5A, SPINK1, LAMB3, CCR2, BCL2L10, CS, GK, AMD1, GP2, GLUD1, PRDX4, BTC, PTPN13, HMGCS1, CALD1, LPP, MYH6,
MAP3K15, MYO9B, AGTRAP, ID2, RECK, IKZF3, FSHB, IL2RA, ESRRB, HOXA10, BTK, CASK, PRRG2, MYC, CD4, KCNA1, ADIPOQ, CSF1, MAX, PDCD6, MAPK12, CRTC2, MLX, IFT172, TBL1X,
LGI1, TEP1, COL9A2, APEX1, DPYD, WASF1, CD247, ACP1, UBE2E3, GIPR, FCGRT, RSU1, PRUNE1, GGT2P, ACTN4, GRM8, BIRC8, HAVCR2, MCM2, RPL7, ZMYM2, VDAC1, GAS7, BNIP3L, CASP4,
DCK, PLXNA2, BRPF3, POLR2A, RBMS1, MRTFB, AP2A1, SCD5, TMTC1, GH2, CST3, CNN3, DUSP28, POLR2L, CLDN4, AMOTL2, ADCY8, NPHS1, FERMT1, IGFBP4, ATP6V0D2, CDCA7, PPP2R1B, TIPE2, RYK,
PTF1A, FLG, CENPV, RAF1, SPRR3, EEA1, BPIFA1, LIN28B, MYO18A, VIP, SHROOM3, PPEF1, LSM5, WAS, USP8, EPB41L1, NIT1, DDIT4L, RAPGEF1, CSMD1, FKBP1C, HSPA12B, KANSL3, VPS4B, MIXL1,
ITGB1BP2, SNRNP70, BIRC5, SEMA4C, NCOA1, COMT, KIF26A, CPEB1, UBE2I, COL18A1, HDAC3, GLA, SP5, PLCE1, SLC2A14, OPRD1, ORC6, KRT16, SPINT1, CYP8B1, DHCR7, ARHGEF26, RND3, LPXN, OVCA2,
NINJ1, KIF17, KCNMA1, SEL1L, HSPG2, SLC27A2, FURIN, RRAD, SLC5A4, TGFA, ARFIP1, VPS51, F2RL1, EGLN1, PDZD4, IRF6, OLR1, GCM1, STXBP3, MRTFA, ZNF217, RBL1, PLAC8, UNC13B, TRIM25,
TUSC3, PTPN22, CACNA1E, ZFAND4, NUP214, NCF1, COASY, PLXNA3, PPME1, TMOD3, CLEC3B, CAT, TRIP12, PCK1, CTSG, AZI2, CDK3, ARHGEF3, RPS6KA1, DYSF, CACNB2, NUP153, ELANE, HPS3, MAPK11,
SYN1, TFCP2, PLAUR, AP1S2, ENG, PANX1, NSF, SRL, ARPP21, NCR3, XRN1, GZMM, IGFBP7, ADRB1, RNASEL, MRAS, ZEB1, BANK1, ATG14, PRRT2, RNLS, TNFRSF1B, UBE2E2, MBL2, LGR4,
NMU, GRIK1, PARVG, AFP, STK4, CCL4, SP8, ITGB8, VLDLR, INF2, FLT3, SDC2, NKX3-1, DGKB, ARF1, ORC4, TYRP1, GMIP, NFATC4, JAG2, CD207, FCER1G, ING5, CD80, SRXN1,
ENPEP, PHLDA1, HNRNPH2, CDKN1C, SNCA, H3C2, STRADA, SLC38A1, KIF21B, TOP2B, THRSP, HEY2, SMARCB1, RARA, CEL, OSBP, BACE2, H2AZ1, DIAPH1, CCR8, CD93, CARD9, RAB24, PELI1, VTI1B,
HNRNPDL, MTM1, ATP11A, GDI1, EMP1, ANKEF1, SIRT2, KDM6A, SP2, GDF10, ERI1, NAIP, CFTR, SSH2, MALT1, VGF, WWC1, DCAF6, SHB, PPID, HSPA1B, DAB1, CRYZ, FANCG, AGTR1,
NDN, HDAC4, LRP4, PROS1, PAQR7, LTA, GJD3, CD151, SLC8A3, CD1B, ARL1, LAMTOR5, FOS, RCBTB1, ADAM10, TH, NEIL2, SEMA3E, FANCC, MC3R, NCF2, SOST, CYP2C8, HNRNPD, ACACA,
MT1M, ACTG1, SCNN1B, JPT1, GNAI2, ZFYVE19, EPHB1, SPICE1, CROCC, NRG4, HMCN1, PTGDS, SORT1, LRBA, GDF15, KAT6A, ZFPM1, KERA, DHX8, TNKS2, CCKBR, ERN1, CKAP4, NIBAN1, RRAGC,
MYH14, MUC4, CCNF, CCNG2, ITGA3, HAND1, SGK3, CA3, DNAJB1, GET4, LAMTOR2, TAAR6, ROBO2, IFNA21, PLIN5, STAMBP, FNDC5, HDGF, ADAP1, AQP7, KDM2B, STARD13, SGPL1, TRPV2, LTB4R2,
BMP7, GJB3, NUBP2, HCRT, RNF139, GPNMB, VTCN1, SART3, DDAH1, SLC33A1, KDM4C, USF2, ANKRD28, BCL2L11, DNAH11, CD19, PTGES2, SOX11, MPZ, TNFRSF21, SLC4A7, SNAP25, TRARG1, SAP30, ITIH4,
SCO2, GSK3B, ALG11, GDI2, CYP17A1, ZNRF1, HUNK, RPL5, GRIA2, OLFM4, MADCAM1, SERPINF1, RAP1GAP, CD22, GSN, POU3F1, KDM5B, DOCK5, ACO2, CXCL14, VAMP1, BTG2, GNMT, MYH15, SIX4,
MDN1, NODAL, MT1F, PCSK9, TNFSF4, CTSK, GRAMD4, LIG4, STOX1, MYOCD, SAV1, WRN, PRODH, HEATR6, LPAR4, CCN1, TNK1, GJA4, PLOD2, PTPRK, CORO1B, STIM2, EFNB3, PPP2R2B, USF1,
PBRM1, BAK1, AK1, PRKG1, ARAP1, MMP2, PTRH2, LIG3, TRPC1, COL4A6, AQP4, DPM1, KAT2B, SCX, CAMK1D, GRM6, NFKBID, ANXA11, IL10RA, IDS, CSH2, ICOSLG, SDHC, BAZ1B, DUSP16,
CXCL2, PNPLA6, EML4, C2, MAP2, PGRMC2, LOC102724560, CDKAL1, GATA6, TBC1D4, PQBP1, MECP2, ATP8A1, DAPK2, GABRR3, ITPR1, SOX2, RGS17, SH2D1B, RGN, ZNF365, CEBPG, GNG11, NISCH, PTPN4,
H4C2, MBOAT4, FLNB, UBE2D2, MAP2K7, ADAMTS1, ATR, WARS1, GNB4, PRKAA2, PPP4R3A, CD2AP, ATF1, DUSP9, GART, TNFRSF11B, SCRIB, STXBP6, DHRS9, MMP19, RAD51C, HOXB13, STK26, LRRC1, DSPP,
DKK2, FPR2, ZFPL1, RAB9B, WDFY3, POR, PTPRO, KIF15, TNFRSF12A, NOMO3, CHCHD7, RNF11, TACR1, PRR16, ESAM, UPK2, CDH11, FEZ1, PLIN4, PTPRU, PRIMA1, AKR1B10, ARHGAP1, EFNA2, TSLP,
TIAM1, SLC27A5, CDK4, CCR4, CDKL1, MRE11, ASB14, GLRA3, VAV2, DOCK9, CAPN10, FAF1, SDHD, TUBA4A, MATK, SP6, MICB, TIMP3, CRY1, ORAI1, SKAP1, SREBF2, SNAI1, PITPNM3, JAG1,
EIF3I, BIRC7, CAMLG, CHST3, GFRA3, HNRNPA2B1, FGD1, KIFC3, NUDT14, STK3, PTPN1, MTMR2, KLF16, EPHA3, HOXA1, PRMT5, KIF23, CACNA1A, SMARCA5, IL36B, TONSL, HTR7, SIGMAR1, DEFB103A, BRD1,
LINGO3, TIMP1, SLC36A2, ARL9, PRKCSH, CHN2, MOSPD1, MLXIP, UQCRC2, MESP2, PGAM1, SELE, GNG3, BRCA2, RHPN1, PPARD, ASB18, CORO1A, RGS7, TWSG1, HSPBP1, ZBTB25, SLC12A2, PIM2, CABIN1,
RBM38, IFITM3, CDK5R1, TANK, RGMA, EIF3E, EML3, TLR9, ARAF, IL31, CRIM1, INPP5E, IL4I1, ARHGDIB, MAP3K2, POMC, EPHA5, ALPG, EEF2K, NPAT, BMF, KDM4B, MC1R, BMP5, ELOVL6,
DFFB, RERGL, IL9, USP18, SGK1, PRAM1, GRIP1, DNMBP, SEMA6D, SIRT3, HAVCR1, SEMA4B, LMNB2, PRCC, ATP7A, TBC1D7, PPP1R3B, CAMK1, ITGA1, NUP160, CGB8, CHD4, HRH4, KEAP1, UBE2B,
CAV2, SNAI3, CD40LG, PC, FMR1, SIX2, VAMP3, FKBP5, BRPF1, TFF3, CYP11B2, TUB, CLCN5, TAGLN, OXSR1, GPC3, SMYD2, MYPN, PRTN3, PLEKHA1, PLCL2, CDKN1A, HADH
